Organism: Escherichia coli K-12
Source: Gene Ontology annotations
Aspect: biological process
Evidence codes: IBA biological aspect of ancestor; IEA electronic annotation; IMP mutant phenotype

Genes annotated directly (8):
- phnG (carbon-phosphorus lyase core complex subunit PhnG): acts upstream of or within, IMP PMID:8388873
- phnH (carbon-phosphorus lyase core complex subunit PhnH): acts upstream of or within, IMP PMID:17993513; IMP PMID:8388873
- phnI (carbon-phosphorus lyase core complex subunit PhnI): acts upstream of or within, IMP PMID:8388873
- phnJ (carbon-phosphorus lyase core complex subunit PhnJ): acts upstream of or within, IMP PMID:8388873 | involved in, IEA
- phnK (carbon-phosphorus lyase ATP-binding protein PhnK): acts upstream of or within, IMP PMID:8388873 | involved in, IBA
- phnL (carbon-phosphorus lyase ATP-binding protein PhnL): acts upstream of or within, IMP PMID:8388873
- phnM (RPnTP hydrolase): acts upstream of or within, IMP PMID:8388873 | involved in, IEA
- phnP (5-phospho-alpha-D-ribosyl 1,2-cyclic phosphate phosphodiesterase): acts upstream of or within, IMP PMID:8335257 | involved in, IEA; IBA

GO term: organic phosphonate catabolic process
The chemical reactions and pathways resulting in the breakdown of phosphonates, any organic compound containing one or more C-PO(OH)2 or C-PO(OR)2 (with R=alkyl, aryl) groups. Catabolism of phosphonic acid itself, an inorganic compound without the biochemically relevant C-P bond, is not included.
Identifier: GO:0019700
Synonyms: phosphonate breakdown; phosphonate catabolism; phosphonate degradation
Parent terms: is a catabolic process; is a organic phosphonate metabolic process
